Gene set: 18410693-TableS6
Species: Homo sapiens
Database: Harmonizome dataset GeneSigDB Published Gene Signatures
Study: PMID:18410693
Link: http://genesigdb.org/genesigdb/signaturedetail.jsp?signatureId=18410693-TableS6
Set type: PubMedID
Association: gene-PubMedID associations by PubMedID of publication reporting gene signature
Measurement: association by data aggregation

Genes (69):
- NAV1 (neuron navigator 1)
- RNF220 (ring finger protein 220)
- ASAP1 (ArfGAP with SH3 domain, ankyrin repeat and PH domain 1)
- ALOX5 (arachidonate 5-lipoxygenase)
- WDSUB1 (WD repeat, sterile alpha motif and U-box domain containing 1)
- JADE2 (jade family PHD finger 2)
- CD44 (CD44 molecule (IN blood group))
- SCHIP1 (schwannomin interacting protein 1)
- DNAJC1 (DnaJ heat shock protein family (Hsp40) member C1)
- EGLN1 (egl-9 family hypoxia inducible factor 1)
- CD72 (CD72 molecule)
- HENMT1 (HEN methyltransferase 1)
- ATP2B4 (ATPase plasma membrane Ca2+ transporting 4)
- PTPRC (protein tyrosine phosphatase receptor type C)
- SRPRB (SRP receptor subunit beta)
- PXDN (peroxidasin)
- LAMP5 (lysosome associated membrane protein 5)
- GFOD1 (Gfo/Idh/MocA-like oxidoreductase domain containing 1)
- ERMP1 (endoplasmic reticulum metallopeptidase 1)
- SMAD2 (SMAD family member 2)
- VAT1L (vesicle amine transport 1 like)
- PIK3AP1 (phosphoinositide-3-kinase adaptor protein 1)
- BASP1 (brain abundant membrane attached signal protein 1)
- TM9SF2 (transmembrane 9 superfamily member 2)
- FAIM (Fas apoptotic inhibitory molecule)
- C11orf24 (chromosome 11 open reading frame 24)
- KIAA0930 (KIAA0930)
- POLE (DNA polymerase epsilon, catalytic subunit)
- LGALS1 (galectin 1)
- MPZL1 (myelin protein zero like 1)
- MME (membrane metalloendopeptidase)
- STK32B (serine/threonine kinase 32B)
- MEIS1 (Meis homeobox 1)
- PLXNC1 (plexin C1)
- ERG (ETS transcription factor ERG)
- TUBB6 (tubulin beta 6 class V)
- LY75 (lymphocyte antigen 75)
- BABAM2 (BRISC and BRCA1 A complex member 2)
- ELK3 (ETS transcription factor ELK3)
- PRKCH (protein kinase C eta)
- DNTT (DNA nucleotidylexotransferase)
- SLC35E3 (solute carrier family 35 member E3)
- MTF2 (metal response element binding transcription factor 2)
- SCPEP1 (serine carboxypeptidase 1)
- MBNL1 (muscleblind like splicing regulator 1)
- ADAM10 (ADAM metallopeptidase domain 10)
- PDE4B (phosphodiesterase 4B)
- CORO1C (coronin 1C)
- ARPC2 (actin related protein 2/3 complex subunit 2)
- FEZ2 (fasciculation and elongation protein zeta 2)
- IGFBP7 (insulin like growth factor binding protein 7)
- RHOBTB3 (Rho related BTB domain containing 3)
- TCF4 (transcription factor 4)
- FHIT (fragile histidine triad diadenosine triphosphatase)
- IGF2BP2 (insulin like growth factor 2 mRNA binding protein 2)
- PDE7A (phosphodiesterase 7A)
- MAP3K5 (mitogen-activated protein kinase kinase kinase 5)
- SCP2 (sterol carrier protein 2)
- NSUN5 (NOP2/Sun RNA methyltransferase 5)
- CPEB2 (cytoplasmic polyadenylation element binding protein 2)
- GIMAP4 (GTPase, IMAP family member 4)
- TPP2 (tripeptidyl peptidase 2)
- HIF1A (hypoxia inducible factor 1 subunit alpha)
- KMT2A (lysine methyltransferase 2A)
- NUDT7 (nudix hydrolase 7)
- CAMK2D (calcium/calmodulin dependent protein kinase II delta)
- ST3GAL5 (ST3 beta-galactoside alpha-2,3-sialyltransferase 5)
- SORD (sorbitol dehydrogenase)
- MYO5C (myosin VC)
